Organism: Danio rerio
Source: Alliance of Genome Resources disease annotations
Evidence codes: IEA electronic annotation

Associated genes (1):
- cfap276 (cilia and flagella associated protein 276): implicated via orthology, IEA based on Cfap276 (Mmu)

Further genes annotated to more specific terms (22):
mxa, plekhg5b, gnb4a, gbf1, dnm3b, yars1, dnm2b, kars1, fhdc3, fhdc1, mxc, cox6a1, gdap1, neflb, plekhg5a, gnb4b, cox6a2, nefla, mpz, inf2, mxg, dnm2a

Disease: Charcot-Marie-Tooth disease intermediate type
A Charcot-Marie-Tooth disease characterized by motor conduction velocities above and below 38 m/s.
Identifier: DOID:0050543
Synonyms: Charcot-Marie-Tooth, intermediate
Parent terms: is a Charcot-Marie-Tooth disease
Child terms with annotated genes: Charcot-Marie-Tooth disease dominant intermediate G (2); Charcot-Marie-Tooth disease dominant intermediate B (6); Charcot-Marie-Tooth disease recessive intermediate C (2); Charcot-Marie-Tooth disease dominant intermediate C (1); Charcot-Marie-Tooth disease dominant intermediate D (1); Charcot-Marie-Tooth disease recessive intermediate A (1); Charcot-Marie-Tooth disease dominant intermediate A (1); Charcot-Marie-Tooth disease recessive intermediate D (2); Charcot-Marie-Tooth disease recessive intermediate B (1); Charcot-Marie-Tooth disease dominant intermediate E (3); Charcot-Marie-Tooth disease dominant intermediate F (2)
